failure of adrenal epinephrine secretion
Mus musculus, Mouse Genome Informatics, Mammalian Phenotype annotations of single-gene genotypes

inability of adrenal gland to deliver epinephrine into the blood stream

Identifier: MP:0001740
Synonyms: failure of adrenaline secretion; failure of epinephrine secretion
Parent terms: is a abnormal adrenal gland secretion

Genes whose perturbation gives this phenotype (1):
- Ly6e (lymphocyte antigen 6 family member E): Ly6e<tm1Zmt>/Ly6e<tm1Zmt> PMID:11784869
